negative regulation of dna biosynthetic process
Homo sapiens, Harmonizome dataset GO Biological Process Annotations

Any process that stops, prevents or reduces the frequency, rate or extent of DNA biosynthetic process. (Gene Ontology, GO_2000279)

Link: http://amigo.geneontology.org/amigo/term/GO:2000279
Set type: biological process
Association: gene-biological process associations from curated gene annotations
Measurement: association by literature curation

Genes (18):
- DACH1 (dachshund family transcription factor 1)
- PIF1 (PIF1 5'-to-3' DNA helicase)
- CHEK1 (checkpoint kinase 1)
- PML (PML nuclear body scaffold)
- DUSP1 (dual specificity phosphatase 1)
- ACVRL1 (activin A receptor like type 1)
- ADIPOQ (adiponectin, C1Q and collagen domain containing)
- PPARG (peroxisome proliferator activated receptor gamma)
- PINX1 (PIN2 (TERF1) interacting telomerase inhibitor 1)
- GJA1 (gap junction protein alpha 1)
- GDF2 (growth differentiation factor 2)
- ANKRD1 (ankyrin repeat domain 1)
- BMPR2 (bone morphogenetic protein receptor type 2)
- CERS1 (ceramide synthase 1)
- TERF1 (telomeric repeat binding factor 1)
- DNAJC2 (DnaJ heat shock protein family (Hsp40) member C2)
- MEN1 (menin 1)
- POT1 (protection of telomeres 1)
